Organism: Mus musculus
Source: DIANA-TarBase v9

Targets supported by HITS-CLIP (104):
- Ddx3y (DEAD box helicase 3, Y-linked)
- Foxo3 (forkhead box O3)
- Sanbr (SANT and BTB domain regulator of CSR)
- Gstz1 (glutathione transferase zeta 1 (maleylacetoacetate isomerase))
- Rabgap1l (RAB GTPase activating protein 1-like)
- Acer2 (alkaline ceramidase 2)
- Lrp6 (low density lipoprotein receptor-related protein 6)
- Rad54l2 (RAD54 like 2 (S. cerevisiae))
- Apob (apolipoprotein B)
- Trpc4ap (transient receptor potential cation channel, subfamily C, member 4 associated protein)
- Klf6 (Kruppel-like transcription factor 6)
- Acaa1b (acetyl-Coenzyme A acyltransferase 1B)
- Sf3b1 (splicing factor 3b, subunit 1)
- Zc3h12c (zinc finger CCCH type containing 12C)
- Prpf19 (pre-mRNA processing factor 19)
- Insig2 (insulin induced gene 2)
- Myo18a (myosin XVIIIA)
- Ilrun (inflammation and lipid regulator with UBA-like and NBR1-like domains)
- Sdhb (succinate dehydrogenase complex, subunit B, iron sulfur (Ip))
- Ctnnb1 (catenin beta 1)
- Cbx4 (chromobox 4)
- Tmem50a (transmembrane protein 50A)
- Tmem183a (transmembrane protein 183A)
- Letm1 (leucine zipper-EF-hand containing transmembrane protein 1)
- Cp (ceruloplasmin)
- Fbxo11 (F-box protein 11)
- Golt1b (golgi transport 1B)
- Onecut2 (one cut domain, family member 2)
- Gcc1 (golgi coiled coil 1)
- Gbe1 (1,4-alpha-glucan branching enzyme 1)
- Anapc11 (anaphase promoting complex subunit 11)
- Dap (death-associated protein)
- Rsbn1l (round spermatid basic protein 1-like)
- Prodh (proline dehydrogenase)
- Cry1 (cryptochrome circadian regulator 1)
- Nek9 (NIMA (never in mitosis gene a)-related expressed kinase 9)
- Chpt1 (choline phosphotransferase 1)
- Atp1b1 (ATPase, Na+/K+ transporting, beta 1 polypeptide)
- Jak1 (Janus kinase 1)
- Zmym2 (zinc finger, MYM-type 2)
- Nnt (nicotinamide nucleotide transhydrogenase)
- Tnrc6a (trinucleotide repeat containing 6a)
- Ddx54 (DEAD box helicase 54)
- Larp4b (La ribonucleoprotein 4B)
- Hemk2 (HemK methyltransferase 2, ETF1 glutamine and histone H4 lysine)
- Cnn3 (calponin 3, acidic)
- Rgs3 (regulator of G-protein signaling 3)
- Supt5 (suppressor of Ty 5, DSIF elongation factor subunit)
- Snx6 (sorting nexin 6)
- Zbtb20 (zinc finger and BTB domain containing 20)
- Gatad2a (GATA zinc finger domain containing 2A)
- Tmx4 (thioredoxin-related transmembrane protein 4)
- Atp13a3 (ATPase type 13A3)
- Tusc3 (tumor suppressor candidate 3)
- Fam168b (family with sequence similarity 168, member B)
- Ppt2 (palmitoyl-protein thioesterase 2)
- Pdzd8 (PDZ domain containing 8)
- Trip12 (thyroid hormone receptor interactor 12)
- Sptbn1 (spectrin beta, non-erythrocytic 1)
- Ppp3r1 (protein phosphatase 3, regulatory subunit B, alpha isoform (calcineurin B, type I))
- Hadh (hydroxyacyl-Coenzyme A dehydrogenase)
- Slc38a4 (solute carrier family 38, member 4)
- Tet3 (tet methylcytosine dioxygenase 3)
- Pfas (phosphoribosylformylglycinamidine synthase (FGAR amidotransferase))
- Zfhx3 (zinc finger homeobox 3)
- Atp5f1b (ATP synthase F1 subunit beta)
- Bphl (biphenyl hydrolase like)
- Eif2ak3 (eukaryotic translation initiation factor 2 alpha kinase 3)
- Bsg (basigin)
- Sec23b (SEC23 homolog B, COPII coat complex component)
- Tet2 (tet methylcytosine dioxygenase 2)
- Eef1a1 (eukaryotic translation elongation factor 1 alpha 1)
- Atg9a (autophagy related 9A)
- Ndst1 (N-deacetylase/N-sulfotransferase (heparan glucosaminyl) 1)
- Hsd17b12 (hydroxysteroid (17-beta) dehydrogenase 12)
- Macf1 (microtubule-actin crosslinking factor 1)
- Frs2 (fibroblast growth factor receptor substrate 2)
- Rc3h1 (RING CCCH (C3H) domains 1)
- Phf8 (PHD finger protein 8)
- Rtn4 (reticulon 4)
- Gch1 (GTP cyclohydrolase 1)
- Lrrc58 (leucine rich repeat containing 58)
- Taf1 (TATA-box binding protein associated factor 1)
- Rab11a (RAB11A, member RAS oncogene family)
- Nckap1 (NCK-associated protein 1)
- Aldh2 (aldehyde dehydrogenase 2, mitochondrial)
- Stim1 (stromal interaction molecule 1)
- Inpp5f (inositol polyphosphate-5-phosphatase F)
- Lifr (LIF receptor alpha)
- Nol6 (nucleolar protein family 6 (RNA-associated))
- Wdr81 (WD repeat domain 81)
- Pex11b (peroxisomal biogenesis factor 11 beta)
- Tmem106b (transmembrane protein 106B)
- Lamp1 (lysosomal-associated membrane protein 1)
- Slc25a38 (solute carrier family 25, member 38)
- Kif2a (kinesin family member 2A)
- Pnp (purine-nucleoside phosphorylase)
- Mib2 (mindbomb E3 ubiquitin protein ligase 2)
- Lrp1 (low density lipoprotein receptor-related protein 1)
- Hgd (homogentisate 1, 2-dioxygenase)
- Nup88 (nucleoporin 88)
- Chd8 (chromodomain helicase DNA binding protein 8)
- Sars1 (seryl-tRNA synthetase 1)
- Kdr (kinase insert domain protein receptor)

microRNA: mmu-miR-122-3p
